Therapeutic Target Database, clinical trial target

Drugs by highest clinical status
Phase 2: AZX-100 (modulator)

Function: Small heat shock protein which functions as a molecular chaperone probably maintaining denatured proteins in a folding-competent state. Plays a role in stress resistance and actin organization. Through its molecular chaperone activity may regulate numerous biological processes including the phosphorylation and the axonal transport of neurofilament proteins.
Class: Heat shock protein
Synonyms: Stress-responsive protein 27; SRP27; HspB1; Heat shock protein beta-1; Heat shock 27 kDa protein; HSP28; HSP27; HSP 27; Estrogen-regulated 24 kDa protein; 28 kDa heat shock protein
Gene: HSPB1
Target: Heat shock protein 20 (HSP20)
